# RGS20

Organism: Homo sapiens
Source: miEAA, NPInter mature

microRNAs (16):
hsa-miR-487a-3p, hsa-miR-199b-3p, hsa-miR-548c-3p, hsa-miR-548w, hsa-miR-369-3p, hsa-miR-106a-3p, hsa-miR-199a-3p, hsa-miR-183-3p, hsa-miR-548a-5p, hsa-miR-1297, hsa-miR-26b-3p, hsa-miR-140-3p, hsa-miR-142-3p, hsa-miR-655-3p, hsa-miR-26a-2-3p, hsa-miR-323a-3p
